HP_NUCLEAR_CATARACT
Homo sapiens, MSigDB 2026.2.Hs, Human Phenotype Ontology

Nuclear cataract. A nuclear cataract is an opacity or clouding that develops in the lens nucleus. That is, a nuclear cataract is one that is located in the center of the lens. The nucleus tends to darken changing from clear to yellow and sometimes brown. [https://orcid.org/0009-0006-4530-3154]

Exact source: HP:0100018

Members (32):
SLC2A1 FDXR CRYBB2 NHEJ1 CRYGS EFEMP1 IMPG2 FTL WFS1 GALK1 HSF4 CFAP410 NHS ZNF408 BFSP1 PRG4 FYCO1 CRYBB1 CHMP4B CRYGC GJA5 MIP VIM GJA1 CRYBA4
CRYBA1 MVK GJA8 UBAP1L CRYBB3 LIM2 NR2E3
